Phenotype: fibroblast
Species: Danio rerio
Database: ZFIN single-gene phenotypes, by affected structure or process
Description: A connective tissue cell which secretes an extracellular matrix rich in collagen and other macromolecules.
Identifier: ZFA:0009026
Synonyms: fibroblasts
Parent terms: is a anatomical entity; is a cell
Aspect: zebrafish anatomy

Genes whose perturbation gives this phenotype (2):
- tmem38b (transmembrane protein 38B): (collagen biosynthetic process increased process quality) tmem38b<upv5/upv5> (AB) ZDB-PUB-230210-22; (endoplasmic reticulum cisternal network increased size) tmem38b<upv5/upv5> (AB) ZDB-PUB-230210-22; (collagen biosynthetic process increased process quality) tmem38b<upv4/upv4> (AB) ZDB-PUB-230210-22; 1 more
- vclb (vinculin b): (accumulation epicardium) vclb<gd4Gt/gd4Gt> ZDB-PUB-160901-2
